# primitive erythrocyte differentiation (GO:0060319)

Organism: Rattus norvegicus
Source: miEAA, GO Annotations indirect mature

microRNAs (4):
rno-miR-150-5p, rno-miR-203a-3p, rno-miR-29a-3p, rno-miR-29b-3p
